Organism: Homo sapiens
Source: Human Phenotype Ontology gene annotations

Genes with this phenotype in their diseases (29):
- MED13L (mediator complex subunit 13L): Developmental delay-facial dysmorphism syndrome due to MED13L deficiency (ORPHA:369891, occasional)
- MYRF (myelin regulatory factor): Nanophthalmos 1 (OMIM:600165)
- GTF2H5 (general transcription factor IIH subunit 5): Trichothiodystrophy (ORPHA:33364, occasional)
- TARS1 (threonyl-tRNA synthetase 1): Trichothiodystrophy (ORPHA:33364, occasional)
- FIG4 (FIG4 phosphoinositide 5-phosphatase): Yunis-Varon syndrome (ORPHA:3472, frequent)
- CAPN15 (calpain 15): oculogastrointestinal-neurodevelopmental syndrome (OMIM:619318, 1/5)
- TCOF1 (treacle ribosome biogenesis factor 1): Treacher Collins syndrome 1 (OMIM:154500)
- STRA6 (signaling receptor and transporter of retinol STRA6): microphthalmia, syndromic 9 (OMIM:601186)
- ERCC2 (ERCC excision repair 2, TFIIH core complex helicase subunit): Trichothiodystrophy (ORPHA:33364, occasional)
- PAX6 (paired box 6): Autosomal dominant keratitis (ORPHA:2334, occasional)
- PTBP1 (polypyrimidine tract binding protein 1): STAD syndrome (OMIM:621495, 1/25)
- RNF113A (ring finger protein 113A): Trichothiodystrophy (ORPHA:33364, occasional)
- MPLKIP (M-phase specific PLK1 interacting protein): Trichothiodystrophy (ORPHA:33364, occasional)
- ERCC1 (ERCC excision repair 1, endonuclease non-catalytic subunit): cerebrooculofacioskeletal syndrome 4 (OMIM:610758, 1/1)
- GTF2E2 (general transcription factor IIE subunit 2): Trichothiodystrophy (ORPHA:33364, occasional)
- VAC14 (VAC14 component of PIKFYVE complex): Yunis-Varon syndrome (ORPHA:3472, frequent)
- FAM111A (FAM111 trypsin like peptidase A): Autosomal dominant Kenny-Caffey syndrome (ORPHA:93325, frequent)
- FRAS1 (Fraser extracellular matrix complex subunit 1): Fraser syndrome 1 (OMIM:219000)
- RTTN (rotatin): Microcephalic cortical malformations-short stature due to RTTN deficiency (ORPHA:468631, occasional)
- SHH (sonic hedgehog signaling molecule): microphthalmia, isolated, with coloboma 5 (OMIM:611638)
- ERCC3 (ERCC excision repair 3, TFIIH core complex helicase subunit): Trichothiodystrophy (ORPHA:33364, occasional)
- PTCH1 (patched 1): holoprosencephaly 7 (OMIM:610828)
- GDF3 (growth differentiation factor 3): microphthalmia, isolated, with coloboma 6 (OMIM:613703, very frequent)
- GDF6 (growth differentiation factor 6): microphthalmia, isolated, with coloboma 6 (OMIM:613703, very frequent)
- MAU2 (MAU2 sister chromatid cohesion factor): Cornelia de Lange syndrome 7 (OMIM:621570, 1/16)
- AARS1 (alanyl-tRNA synthetase 1): Trichothiodystrophy (ORPHA:33364, occasional)
- CARS1 (cysteinyl-tRNA synthetase 1): Trichothiodystrophy (ORPHA:33364, occasional)
- DBR1 (debranching RNA lariats 1): Trichothiodystrophy (ORPHA:33364, occasional)
- PUF60 (poly(U) binding splicing factor 60): 8q24.3 microdeletion syndrome (ORPHA:508488, occasional)

Phenotype: Bilateral microphthalmos
A developmental anomaly characterized by abnormal smallness of both eyes.
Identifier: HP:0007633
Synonyms: Abnormally small eyeball on both sides; Microphthalmia, bilateral
Parent terms: is a Microphthalmia
